# lipoate synthase activity

Organism: Candida parapsilosis CDC317
Source: Gene Ontology annotations
Aspect: molecular function
Evidence codes: IEA electronic annotation

Catalysis of the reaction: [[Fe-S] cluster scaffold protein carrying a second [4Fe-4S]2+ cluster] + N(6)-octanoyl-L-lysyl-[protein] + 2 oxidized [2Fe-2S]-[ferredoxin] + 2 S-adenosyl-L-methionine + 4 H+ = [[Fe-S] cluster scaffold protein] + N(6)-[(R)-dihydrolipoyl]-L-lysyl-[protein] + 4 Fe3+ + 2 hydrogen sulfide + 2 5'-deoxyadenosine + 2 L-methionine + 2 reduced [2Fe-2S]-[ferredoxin].

Genes annotated directly (1):
- LAB5 (putative lipoate synthase): enables, IEA

Identifier: GO:0016992
Synonyms: lipoic acid synthase
Parent terms: is a sulfurtransferase activity
